Organism: Mus musculus
Source: Rat Genome Database disease ontology annotations
Evidence codes: IAGP association of genotype and phenotype; ISO sequence orthology

Genes annotated directly (1):
- Alpl (alkaline phosphatase, liver/bone/kidney): IAGP from MouseDO; ISO from CTD; ISO from OMIM; 1 more

Disease: childhood hypophosphatasia
A hypophosphatasia that has material basis in an autosomal recessive mutation of the ALPL gene on chromosome 1p36.12.
Identifier: DOID:0110915
Synonyms: hypophospatasia, childhood
Parent terms: is a hypophosphatasia
